Organism: Homo sapiens
Source: CellMarker 2.0
Tissue: Choroid
Condition: normal

Marker genes (1):
- CD2 (CD2 molecule): experiment (PMID 31712411)

Cell type: Natural killer cell, Choroid
Cell Ontology: CL:0000623
Papers: Single-cell transcriptomics of the human retinal pigment epithelium and choroid in health and macular degeneration. Proceedings of the National Academy of Sciences of the United States of America 2019 (PMID 31712411)
